# phosphorus metabolic process

Organism: Schizosaccharomyces pombe
Source: Gene Ontology annotations
Aspect: biological process
Further genes annotated only to more specific terms: 320
Evidence codes: IEA electronic annotation

The chemical reactions and pathways involving the nonmetallic element phosphorus or compounds that contain phosphorus.

Genes annotated directly (3):
- ept1 (CDP-alcohol phosphatidyltransferase class-I family protein): involved in, IEA
- fig4 (inositol polyphosphate phosphatase): involved in, IEA
- pis1 (CDP-diacylglycerol--inositol 3-phosphatidyltransferase): involved in, IEA

Identifier: GO:0006793
Synonyms: phosphorus metabolism
Parent terms: is a metabolic process
Child terms with annotated genes: polyphosphate metabolic process (7); nucleoside triphosphate metabolic process (43); deoxyribonucleoside diphosphate biosynthetic process (4); organophosphate metabolic process (315)
